Phenotype: abnormal spatial reference memory
Species: Rattus norvegicus
Database: Rat Genome Database, Mammalian Phenotype annotations
Description: anomaly in the ability to recall spatial location information from previous encounters or training sessions in order to navigate or perform other behavior using such location cues
Identifier: MP:0008414
Synonyms: abnormal SRM
Parent terms: is a abnormal learning/memory/conditioning

Genes whose perturbation gives this phenotype (1):
- Nrg1 (neuregulin 1): PMID:23098760
